Kinase: EIF2AK2 (eukaryotic translation initiation factor 2 alpha kinase 2)
Species: Homo sapiens
Database: KEA3, STRING.bind library
Content: physical partners from STRING

Interacting proteins (42):
- RNF151 (ring finger protein 151)
- DHX30 (DExH-box helicase 30)
- TARBP2 (TARBP2 subunit of RISC loading complex)
- DDB2 (damage specific DNA binding protein 2)
- TLR4 (toll like receptor 4)
- IGF2BP2 (insulin like growth factor 2 mRNA binding protein 2)
- RNF41 (ring finger protein 41)
- EIF3I (eukaryotic translation initiation factor 3 subunit I)
- TRAF5 (TNF receptor associated factor 5)
- DET1 (DET1 partner of COP1 E3 ubiquitin ligase)
- DHX36 (DEAH-box helicase 36)
- ADAR (adenosine deaminase RNA specific)
- CD14 (CD14 molecule)
- WDR76 (WD repeat domain 76)
- DDB1 (damage specific DNA binding protein 1)
- ILF3 (interleukin enhancer binding factor 3)
- DCAF10 (DDB1 and CUL4 associated factor 10)
- ISG15 (ISG15 ubiquitin like modifier)
- LY96 (lymphocyte antigen 96)
- LNX1 (ligand of numb-protein X 1)
- EHHADH (enoyl-CoA hydratase and 3-hydroxyacyl CoA dehydrogenase)
- PLRG1 (pleiotropic regulator 1)
- TRAF4 (TNF receptor associated factor 4)
- PDZRN3 (PDZ domain containing ring finger 3)
- TOLLIP (toll interacting protein)
- IRAK1 (interleukin 1 receptor associated kinase 1)
- PRKRA (protein activator of interferon induced protein kinase EIF2AK2)
- MYD88 (MYD88 innate immune signal transduction adaptor)
- EIF2AK1 (eukaryotic translation initiation factor 2 alpha kinase 1)
- IGF2BP3 (insulin like growth factor 2 mRNA binding protein 3)
- EIF2AK3 (eukaryotic translation initiation factor 2 alpha kinase 3)
- TRAF7 (TNF receptor associated factor 7)
- TIRAP (TIR domain containing adaptor protein)
- TRAF6 (TNF receptor associated factor 6)
- TRAF3 (TNF receptor associated factor 3)
- TRAF2 (TNF receptor associated factor 2)
- PDZRN4 (PDZ domain containing ring finger 4)
- EIF2AK4 (eukaryotic translation initiation factor 2 alpha kinase 4)
- HARS1 (histidyl-tRNA synthetase 1)
- STAT1 (signal transducer and activator of transcription 1)
- HARS2 (histidyl-tRNA synthetase 2, mitochondrial)
- TRAF1 (TNF receptor associated factor 1)
